Cell type: Lymphoblast, Fetal liver
Species: Homo sapiens
Database: CellMarker 2.0
Cell Ontology: CL:0000542
Papers: Multilineage communication regulates human liver bud development from pluripotency. Nature 2017 (PMID 28614297)
Tissue: Fetal liver
Condition: normal

Marker genes (1):
- LEF1 (lymphoid enhancer binding factor 1): single-cell sequencing (PMID 28614297)
